Organism: Sus scrofa
Source: Gene Ontology annotations
Aspect: cellular component
Evidence codes: IBA biological aspect of ancestor; IDA direct assay; IEA electronic annotation; ISS sequence or structural similarity

Genes annotated directly (5):
- ACRBP (acrosin binding protein): located in, IDA PMID:15955892
- CCDC136 (coiled-coil domain containing 136): is active in, IBA
- HYAL3 (hyaluronidase 3): located in, ISS
- SPACA1 (sperm acrosome associated 1): is active in, IBA | located in, IDA PMID:18448843; IEA
- TMEM95 (transmembrane protein 95): is active in, IBA | located in, IEA

Genes annotated directly: located in, IEA (12):
SERPINA5, MFGE8, FLOT2, CAV2, PLA1A, USP8, PCSK4, SPACA3, ATP8B3, SLC2A3, TRIP11, ZPBP

Further genes annotated to more specific terms (5):
CD46, F1SP87, IZUMO3, TEKT3, TMEM190

GO term: acrosomal membrane
The membrane that surrounds the acrosomal lumen. The acrosome is a special type of lysosome in the head of a spermatozoon that contains acid hydrolases and is concerned with the breakdown of the outer membrane of the ovum during fertilization.
Identifier: GO:0002080
Parent terms: is a secretory granule membrane; part of acrosomal vesicle
Child terms with annotated genes: inner acrosomal membrane (5); outer acrosomal membrane (2)
